planar cell polarity pathway involved in ventricular septum morphogenesis (GO:0061348)
Mus musculus, miEAA, GO Annotations indirect mature

microRNAs (7):
mmu-miR-1192 mmu-miR-146a-5p mmu-miR-183-5p mmu-miR-19a-3p mmu-miR-26a-5p mmu-miR-30e-5p mmu-miR-495-3p
